DisGeNET Gene-Disease Associations
Organism: Homo sapiens
Source: Harmonizome
Gene-disease associations sourced from curated repositories, GWAS catalogues, animal models and the scientific literature

Hereditary Site-Specific Ovarian Cancer Syndrome: BRCA1, BRCA2
Inflammatory Malignant Fibrous Histiocytoma: FOXP1
Juvenile Osteoporosis: COPB2, DKK1, WNT1, WNT3A
Late Onset Hypogammaglobulinemia: GAST, GRP, HLA-C
Critical Congenital Heart Disease: CHDH, CSF2, LAMC2
Juvenile Polymyositis: NT5C1A, TRIM21
Abdominal Aortic Atherosclerosis: ITGB3, MSTN
Atypical Juvenile Parkinsonism: ATP13A2, DNAJC6, PODXL, SYNJ1
Steroid Refractory Graft Versus Host Disease: IL2, JAK1, PPP1R2C
Benign Neoplasm Of Adrenal Gland: MEN1, PLAGL1, ZACN
Dissociated Nystagmus: RPGRIP1
Vertebral Anomalies: TBX2
Multidirectional Nystagmus: RPGRIP1
Juvenile Primary Osteoporosis: PLS3
Familial Hemorrhagic Diathesis: SERPINF1, SERPINF2
Sacral Agenesis With Vertebral Anomalies: TBXT
Gaucher Disease, Perinatal Lethal: GBA1, MTHFR
Gliofibroma: TP53
Retraction Nystagmus: RPGRIP1
Vertebral, Cardiac, Renal, And Limb Defects Syndrome: HAAO, KYNU
Familial Malignant Neoplasm Of Pancreas: BRCA2, CDKN2A, SMAD4, STK11
Symptomatic Nystagmus: RPGRIP1
Juvenile Ankylosing Spondylitis: HLA-DPB1, HLA-DRB1, TNF
Tumor Of The Pineal Region: BRAF, CDK2, CHM, TP53
Mixed Medullary-Follicular Carcinoma: CALCA
Contiguous Abcd1-Dxs1375E Deletion Syndrome: ABCD1, BCAP31
Juvenile Sandhoff Disease: HEXB, OGA
Permanent Nystagmus: RPGRIP1
Unidirectional Nystagmus: RPGRIP1
Duodenal Ulcer Perforation: ERAS
